# UUGCUUC

Organism: Arabidopsis thaliana
Source: miEAA, miRBase Seed family mature

microRNAs (1):
ath-miR773a
